Organism: Homo sapiens
Source: Harmonizome dataset DisGeNET Gene-Disease Associations
Set type: disease
Association: gene-disease associations curated from genetic association studies
Measurement: genetic association by data aggregation from genome-wide association and other genetic association studies

Genes (34):
- ABCA1 (ATP binding cassette subfamily A member 1)
- ADAMTS13 (ADAM metallopeptidase with thrombospondin type 1 motif 13)
- APOA1 (apolipoprotein A1)
- BRF1 (BRF1 general transcription factor IIIB subunit)
- CACNA1S (calcium voltage-gated channel subunit alpha1 S)
- CASP1 (caspase 1)
- CCL2 (C-C motif chemokine ligand 2)
- CFH (complement factor H)
- ELAVL1 (ELAV like RNA binding protein 1)
- EPHB1 (EPH receptor B1)
- F3 (coagulation factor III, tissue factor)
- FLT4 (fms related receptor tyrosine kinase 4)
- HLA-DRB1 (major histocompatibility complex, class II, DR beta 1)
- HP (haptoglobin)
- IL33 (interleukin 33)
- JAK2 (Janus kinase 2)
- KCNH8 (potassium voltage-gated channel subfamily H member 8)
- MAPKAPK2 (MAPK activated protein kinase 2)
- MT-CO2 (mitochondrially encoded cytochrome c oxidase II)
- PHEX (phosphate regulating endopeptidase X-linked)
- PTGS2 (prostaglandin-endoperoxide synthase 2)
- PTPN22 (protein tyrosine phosphatase non-receptor type 22)
- RBM45 (RNA binding motif protein 45)
- S100B (S100 calcium binding protein B)
- SH3BP4 (SH3 domain binding protein 4)
- SLC25A10 (solute carrier family 25 member 10)
- STAT3 (signal transducer and activator of transcription 3)
- TFPI (tissue factor pathway inhibitor)
- THBD (thrombomodulin)
- THBS1 (thrombospondin 1)
- TNFSF10 (TNF superfamily member 10)
- TNS3 (tensin 3)
- VWF (von Willebrand factor)
- ZFP36 (ZFP36 zinc finger CCCH-type)

Gene set: Congenital Thrombotic Thrombocytopenic Purpura
disease cluster belonging to disease group immune (Genetic Association Database)
Link: https://www.disgenet.org/browser/0/1/0/C1268935
